Organism: Homo sapiens
Source: miEAA, GO Annotations indirect mature

microRNAs (1):
- hsa-miR-20a-5p

microRNA set: nicotinamide nucleotide metabolic process (GO:0046496)
